GOBP_INOSITOL_TRISPHOSPHATE_BIOSYNTHETIC_PROCESS
Mus musculus, MSigDB 2026.2.Mm, GO biological process

inositol trisphosphate biosynthetic process

Exact source: GO:0032959

Members (14):
- P2ry6 (pyrimidinergic receptor P2Y, G-protein coupled, 6)
- Plcg1 (phospholipase C, gamma 1)
- Lhcgr (luteinizing hormone/choriogonadotropin receptor)
- Arrb1 (arrestin, beta 1)
- Gper1 (G protein-coupled estrogen receptor 1)
- Myh9 (myosin, heavy polypeptide 9, non-muscle)
- Scp2 (sterol carrier protein 2, liver)
- Pou1f1 (POU domain, class 1, transcription factor 1)
- Grk2 (G protein-coupled receptor kinase 2)
- Ptafr (platelet-activating factor receptor)
- P2ry1 (purinergic receptor P2Y, G-protein coupled 1)
- Ntsr1 (neurotensin receptor 1)
- Plcd1 (phospholipase C, delta 1)
- Plcg2 (phospholipase C, gamma 2)
